Chondrosarcoma
Homo sapiens, Enrichr library Rare Diseases GeneRIF Gene Lists

Set type: genes associated with a disease
Resource: https://www.ncbi.nlm.nih.gov/gene/about-generif

Genes (327):
ITGA6, FOS, MIR10B, BAG3, PLAG1, COL19A1, SRGAP1, ORAI2, KIT, MIR29B1, MIR454, SDC1, CCN6, MMP12, GLI1, HSPA1A, IL6, MIR100, HGF, APOBEC3B, MMP26, CCL21, MIR765, MAPK1, MIR181A1,
ITGB5, ADAM28, SRGAP2, CD69, P3H2, PTGS2, ADAMTS4, TAF15, CCN4, F2R, MIR519D, CLDN6, RUNX3, PLAGL1, IHH, RET, BCAR4, RELA, NFATC1, STAT3, IRF5, COL2A1, GAB1, EXT1, BMP2,
CAPN2, SP1, DCX, AKT1, RUNX2, TP63, FGF2, COL12A1, SMO, KNG1, RAF1, COMP, ROR2, BCL2, GH1, NR4A3, HBEGF, VPS4B, EPAS1, ICAM1, CSPG4, RETN, CDK2, HMGA2, CEBPB,
MIR34A, MATN3, PTGER1, IL1B, SMARCB1, ABCB1, LCN2, MIR199A2, EGFR, MTAP, CDX1, CTAG1B, EWSR1, TCF12, ITGA5, TNC, CD44, CHST1, BCL10, PPARG, MMP28, IGF1, MIR518B, MIR497, GNRH1,
EP300, IGF2, BDKRB2, LDHA, CDKN2A, TGFB2, F2RL3, XIAP, ADIPOR1, VEGFA, PDGFRA, MIR200B, HEY1, CCL3, LRCH1, ADAM10, IL1A, MIR145, MIR125B2, LEP, CREB1, IDH2, CRYAB, TNF, SATB2,
MUC5B, RTN4, MMP1, EZR, TEC, H3-3A, ATG12, NFKB1, MUC1, MIR129-1, MIR27B, PROM1, VEGFC, PDCD5, VCAM1, PRKAA1, BGLAP, AURKA, CCNB1, CCN3, DMP1, CTAG2, CAPN1, TERT, CSF2,
FRS2, MIR30B, DKK3, PRKCD, CASP9, ZNF93, BECN1, CCL5, XBP1, AGER, MIR101-1, ITGA2, MAPK14, TBXT, SOX4, HMGB1, HDAC7, PIK3CG, COL9A1, CCN2, FNBP1, JUN, HDAC6, FGFR1, S100A9,
VEGFD, KDM1A, PLAU, PIK3CA, LRP1, HDAC4, TNFRSF8, AURKB, GRN, EXT2, NCOA3, PLAUR, CXCL12, TNFSF11, SDC2, ADAMTS5, C1QTNF3, ETV6, HIF1A, ITGB1, MIR381, CD274, SOX9, HSPA5, PIM1,
MAPK3, BDNF, TFG, MIR624, HSPG2, HLA-B, PDPN, MIR199A1, TNFRSF11A, MMP7, ALK, MMP3, RB1, PTCH1, FRAT1, ADIPOR2, BMPR2, CREBBP, PTK2, GADD45B, NPPB, TP73, CXCL8, MRTFB, ERG,
MIF, TGFB1, PARP1, CDK4, SPP1, AMPD2, ADAMTS9, MAZ, TGFB3, CHST11, FGFR3, FMN2, CD40LG, MTOR, THY1, MMP2, MMP17, CHAD, DEF6, EBF1, SLC6A6, ORAI1, BAX, MET, BCL2L1,
LGALS1, NCOA1, ZBTB7A, RGS16, TIMP3, EFNA5, ITGAV, NAMPT, AREG, GAPDH, ACTA2, GFAP, MMP9, SRGAP3, IDH1, CASP3, ITGB3, CRP, NAPRT, BDKRB1, CDC25A, TNFRSF11B, HNF1A, ARHGAP4, VEGFB,
ADIPOQ, DKK1, DDIT3, IGF2BP3, SMAD1, MIR129-2, NPPC, ADAMTS16, CXCR4, CD24, MTHFR, PTH1R, IL11, XYLT1, MIR206, MDM2, SHOX, AMACR, TRIP10, BAG1, MIR30A, FGFRL1, NCOA2, CCR7, HSPA6,
ETV5, PRAME, MIR494, SIX3, EDN1, ROCK1, INHBA, TET2, SNAI2, ACAN, FGFR2, FURIN, SOST, DNAJB6, DLL1, MMP13, ENG, MAP3K5, CDKN1A, IRF2BP2, ADAMTS1, MIR671, MIR125B1, LAYN, SPINT2,
CCL2, OSM
